Compound: RO0317612-000
Species: Homo sapiens
Database: Probes & Drugs

Targets (7):
- AAK1 (AP2 associated kinase 1): inhibitor; biochemical pActivity 5.78
- COX5A (cytochrome c oxidase subunit 5A): inhibitor; biochemical pActivity 6.12
- PRKCG (protein kinase C gamma): biochemical pActivity 5.66
- PDXK (pyridoxal kinase): inhibitor; biochemical pActivity 6.28
- ACOX1 (acyl-CoA oxidase 1): inhibitor; biochemical pActivity 6.12
- CAMK2B (calcium/calmodulin dependent protein kinase II beta): inhibitor; biochemical pActivity 6.32
- PRKCB (protein kinase C beta): biochemical pActivity 5.66
